Gene list: PCI
Species: Caenorhabditis elegans
Database: WormEnrichr library Pfam Domains 2019
Set type: genes whose proteins contain a domain or belong to a family

Genes (12):
- eif-3.E (Eukaryotic translation initiation factor 3 subunit E)
- eif-3.C (Eukaryotic translation initiation factor 3 subunit C)
- rpn-3 (26S proteasome non-ATPase regulatory subunit 3)
- rpn-7 (26S proteasome non-ATPase regulatory subunit 6)
- csn-4 (COP9 signalosome complex subunit 4)
- rpn-6.2 (putative 26S proteasome regulatory subunit rpn-6.2)
- csn-3 (COP9 signalosome complex subunit 3)
- rpn-6.1 (putative 26S proteasome regulatory subunit rpn-6.1)
- cif-1 (COP9/Signalosome and eIF3 complex-shared subunit 1)
- egl-45 (Eukaryotic translation initiation factor 3 subunit A)
- csn-2 (COP9 signalosome complex subunit 2)
- csn-1 (COP9 signalosome complex subunit 1)
